Organism: Caenorhabditis elegans
Source: ChIP-Atlas target genes
Method: ChIP-seq peaks within 1 kb of the transcription start site, averaged over public experiments; at most 1,000 genes are listed

Genes ranked by mean peak score (1000):
fbxb-58, C53C11.4, T27A8.7, tasp-1, rnf-113, K01G5.10, C55C3.8, ins-39, frm-5.2, ZK1053.2, C26H9A.3, unc-82, rps-20, ekl-4, rps-28, Y41D4B.4, gex-3, rpl-35, rps-24, T07A9.14, srx-93, set-16, drr-2, rab-18, par-2,
kbp-4, tre-1, dad-1, vps-39, Y105E8A.14, cup-14, ndub-8, R04F11.5, R04F11.2, phb-2, Y54B9A.1, mog-4, nasp-2, C50B6.3, Y53F4B.26, iff-2, F54C9.14, F39E9.14, mig-5, cct-1, rps-16, mut-15, fib-1, pck-2, pqn-20,
rplp-2.1, etfm-1, rps-23, dpm-3, set-21, rpl-7A, cct-8, Y55F3AR.2, rpl-22, ify-1, rpl-3, mrpl-15, F28H1.5, rpl-36A, nuo-1, nbs-1, C09H10.4, Y51B9A.5, rps-10, tmem-39, Y25C1A.8, pabp-2, marc-3, vps-72, C17E4.11,
T24D8.6, top-2, npp-3, spcs-3, K12H4.6, K12H4.5, K12H4.3, T26A8.4, pdtf-1, Y73F8A.14, AH10.2, fau-1, rpl-39, C26F1.3, sre-40, snt-5, Y53F4B.7, rpl-10a, Y71F9AL.9, egg-1, sec-61.G, F32D8.13, rps-3, sna-3, ubc-6,
rpl-21, aka-1, C14B9.10, zhp-3, mec-6, mtr-4, catp-6, oxy-5, dhhc-11, rpl-6, rpl-11.2, rpn-9, T06D8.9, ndk-1, cert-1, K08D8.6, K08D8.1, rpl-15, K11H12.8, K11H12.1, mrpl-40, attf-3, F54C4.4, F16G10.9, zen-4,
rps-7, rpl-38, R07E4.5, R07E4.3, wee-1.3, Y53C12A.6, Y53C12A.11, M70.1, F32D8.7, rpl-19, srh-246, Y62E10A.3, W02D3.4, W02D3.13, tra-3, dld-1, nspg-9, oma-1, C09G9.5, T25D1.3, F20D12.12, pqn-70, patr-1, dna-2, eel-1,
M162.15, czw-1, rpl-14, lin-23, rps-17, nrde-2, atad-3, sec-24.1, sgo-1, gpap-1, scpr-1, hat-1, M03C11.3, nhr-163, rps-25, rpa-2, wip-1, larp-1, eelo-2, trf-2, T21B10.3, rpl-5, col-38, nra-2, lin-53,
djr-1.2, mdh-2, F20H11.4, rps-4, Y43B11AR.3, rpl-13, rps-15A, polh-1, cdc-48.1, pid-5, mfsd-13.1, imb-1, coh-4, Y80D4G.2, K08F11.1, Y67H2A.2, B0511.11, zhp-2, lotr-1, D1081.6, rfc-4, eef-1A.1, rps-11, ccar-1, C18B12.4,
rpl-34, ppm-1.H, R04F11.3, ubc-7, hcp-1, rps-21, C09D4.4, spe-45, atp-2, C34E10.12, C34E10.10, glh-2, C55B7.11, syp-5, cnk-1, sec-61.A, rps-18, col-106, wapl-1, htz-1, B0228.7, plrg-1, hsp-60, Y22D7AL.10, sdc-2,
copb-2, rpl-13A, lias-1, F53A3.7, F33H12.1, hyls-1, hpo-9, ife-3, B0348.10, rpb-3, pas-4, rps-13, nfx-1, srh-104, Y67H2A.10, snt-2, rps-29, rfc-1, rbc-2, pmp-3, ndua-8, Y54F10AM.15, swp-1, rpl-23, usp-3,
rps-6, pqn-21, nstp-10, his-35, ehbp-1, cye-1, spd-5, npp-6, ZK973.11, ZK973.1, atp-3, F27C1.2, gtbp-1, glt-3, K08F4.3, rpl-41.2, rpl-41.1, gnrr-1, rpl-31, sac-2, ska-3, rps-12, F44E7.4, ZC262.7, vbh-1,
mrpl-17, Y54E10A.6, syp-2, cox-16, C24G6.8, lelo-2, C09D4.6, ztf-7, C48B4.11, ccdc-12, Y69A2AR.18, rpl-4, B0041.8, rps-9, lsm-1, rsp-6, C33H5.13, cpsf-1, tin-9.2, exos-4.1, dli-1, eef-1A.2, C06A1.6, his-68, his-67,
alg-5, fkb-2, rpl-37A, bop-1, rpl-18A, cyc-2.1, Y17G9B.5, heri-1, nos-3, Y53C12B.1, slc-25A32, par-3, gei-14, glit-1, dnj-14, mzt-1, enu-3.3, rsp-7, snu-13, clec-9, pacl-1, Y41E3.13, mrpl-37, lin-38, Y71F9AL.12,
lin-46, Y48G10A.2, R186.8, R186.3, prp-19, emb-1, K10D2.5, Y39B6A.43, pen-2, F40E3.3, rps-27A, nop-1, nono-1, T02E1.2, mcm-7, hpo-18, figl-1, F09E5.8, set-25, abcf-2, T27E9.2, unc-85, F37C12.10, coh-3, bmk-1,
ZC204.13, ubr-5, his-66, his-65, his-58, his-57, his-47, F29D10.1, hrpr-1, npp-18, C08H9.16, inx-7, W01A11.1, rpl-37.1, rps-5, rplp-1, phb-1, rpl-27A, mex-3, pcbd-1, hrde-4, ZC262.4, rbr-2, pqn-59, F13H8.2,
rpb-6, egg-3, dohh-1, rsp-5, tba-1, cox-5B, rbm-39, atg-3, rab-7, mex-1, W03C9.5, dcp-66, vha-4, perm-1, T01H3.5, cyp-31A2, T28D6.6, col-52, rpl-26, evl-14, dcn-1, cpf-1, plk-1, thoc-7, hrpa-1,
tmed-10, rack-1, mcm-2, Y53F4B.9, Y53F4B.11, lact-3, snr-3, mrps-21, jmjd-1.2, F29B9.11, ttr-53, rpl-29, B0513.4, sqd-1, F27D4.12, ddx-17, aip-1, rod-1, pycr-4, Y57G11C.8, nol-10, cec-5, his-74, F39G3.3, oma-2,
icd-2, usp-4, klp-18, cogc-2, unc-33, aakg-1, zip-4, nol-58, mrpl-9, kin-3, ccch-3, W05B10.3, asb-2, sgt-1, btbd-10, Y62H9A.7, rps-3A, ifet-1, sly-1, sip-1, urm-1, taf-11.3, rpl-8, calf-1, C37C3.9,
C37C3.2, C37C3.18, snpc-1.4, cin-4, his-62, his-61, ttr-20, ama-1, tbb-1, rib-2, cox-6B, nduc-2, Y71H2AM.20, pir-2, R03D7.2, cosa-1, Y71H2AM.11, tmem-107, rps-26, cct-3, F54A3.6, eef-1B.1, aco-2, F26F2.7, sre-47,
wwp-1, ntl-11, vha-3, vha-11, Y38F2AL.12, snr-2, rpl-18, dnj-11, W08E3.4, F38A5.2, attf-6, dnj-8, rps-19, hsr-9, F22D6.8, vps-32.1, icd-1, C56C10.7, mvb-12, C06A6.4, hsp-6, C37H5.5, W09C5.12, cct-6, alh-9,
H05C05.4, H05C05.1, nhr-247, glr-6, sax-7, Y41D4A.6, Y41D4A.4, T25B9.9, T25B9.12, mek-5, lin-9, C37A2.8, Y53G8AR.8, Y53G8AR.6, his-48, prp-40, eef-1G, ctf-4, atm-1, F56C11.3, npp-9, golg-4, F59A2.5, lst-4, Y87G2A.18,
Y87G2A.1, set-26, lit-1, gmps-1, cap-2, tsr-2, F07H5.13, vps-60, mspn-1, F41E6.15, mdt-19, eif-3.C, cyld-1, F40F12.9, ntl-4, ZK792.7, npp-27, C49H3.4, supr-1, dnj-28, mcrs-1, atp-1, rpl-12, lin-54, icln-1,
cpna-3, znf-706, epg-9, rec-8, mex-5, ndab-2, ntl-2.1, mei-2, F36A2.7, rpb-8, rars-1, F31E3.6, gsox-1, imb-3, vha-8, tba-2, C47B2.2, C17H12.2, cpg-1, fog-1, F43H9.3, rpa-4, msh-5, crld-1, B0205.9,
atfs-1, eef-1B.2, Y8A9A.2, ucr-1, ddx-15, ugt-12, T19H12.2, D2005.4, D2005.3, hmg-12, rpl-30, pab-1, unc-11, gmn-1, Y75B8A.18, rps-2, ash-2, nosr-1, C49H3.12, rme-2, malt-1, ceh-38, vdac-1, rnr-1, R05G6.5,
swsn-3, F56C9.6, F56C9.3, C16A11.5, prmt-1, egg-6, cdkr-3, egl-30, R11A5.6, C53H9.4, F22D6.9, lep-2, egrh-2, rpsa-1, rbg-3, B0393.8, puf-12, pas-7, paqr-2, ani-1, suf-1, F26H9.5, Y73B3A.20, Y73B3A.1, nurf-1,
kbp-3, Y46E12BL.2, Y32G9A.2, pcf-11, clec-88, ani-2, wago-4, syp-6, F58G1.2, skpo-1, F14E5.2, gld-2, clu-1, gly-10, oef-1, cdd-2, gldi-5, oga-1, sec-8, Y106G6H.6, ham-3, gtf-2H3, slrp-1, sca-1, gad-1,
erfa-1, Y52E8A.6, Y52E8A.2, Y71F9AL.11, lin-36, C09G1.2, rab-19, Y62E10A.23, Y62E10A.20, R06C1.4, trap-3, sec-61.B, pst-2, far-4, aspm-1, lipt-1, isp-1, islo-1, smc-5, mcm-3AP, cyb-2.2, bath-44, epn-1, F54H12.5, pod-2,
W09B6.4, vps-15, rplp-2.2, popl-7, dnsn-1, Y62E10A.24, C24H12.4, skpt-1, F48E8.8, fubl-3, mdt-8, Y62F5A.12, trap-1, phip-1, cids-2, ubql-1, pdi-3, cdk-7, atg-4.1, atx-2, ecps-1, gsp-2, rps-8, mex-6, AH6.17,
rpn-3, hsp-110, atg-9, col-72, him-1, tipn-1, tag-340, F23C8.8, mtrr-1, T22D1.5, scc-1, rpn-5, syf-2, K04G7.1, trap-4, ccf-1, T04B8.1, msh-2, hus-1, Y18D10A.4, aipl-1, trcs-1, chk-2, Y60A3A.19, puf-6,
Y75B8A.19, F56C9.10, ppm-2, F43G6.16, ubl-5, Y47G6A.31, seip-1, cmtr-1, par-5, M117.3, fbxa-75, daf-31, R05H5.3, K07H8.2, nucl-1, smn-1, klp-16, cbp-1, pgk-1, hcp-4, fbxl-2, Y4C6A.3, txbp-3, C46A5.6, C46A5.1,
vtip-1, pola-1, Y47D3A.1, rps-15, T04D3.8, F36A2.9, vps-18, W04C9.6, W04C9.2, T12C9.7, vha-18, unc-59, tag-77, pos-1, mes-6, cks-1, W09C5.1, VB0393L.2, C09G4.4, rbg-2, T22C1.12, pqn-83, fbxa-15, E02C12.12, met-1,
T10E9.8, T10E9.2, vha-12, vig-1, cox-5A, sdhd-1, ilkp-1, agt-1, epc-1, Y111B2A.12, clr-1, snpc-3.1, puf-7, rpl-7, rab-11.1, hsp-4, tag-115, nuo-3, coq-3, arl-8, Y57G11C.1147, usp-48, T13G4.4, F30A10.9, taf-12,
rga-3, K09H11.9, tcc-1, snf-7, rpl-23A.2, C34B7.1, ran-1, chs-1, T25G3.1, dkc-1, ncap-1, Y110A2AR.1, F09E10.1, eif-2beta, nhl-2, cpg-4, pygl-1, lact-9, iscu-1, egl-45, kcmf-1, ztf-3, prom-1, mai-2, B0546.4,
ugt-24, C49A9.6, F55A11.8, F55A11.7, tmem-208, ran-4, F55G7.1, xpf-1, tars-1, kel-1, lin-3, F36H1.12, srv-11, hars-1, T11G6.2, eif-2Bgamma, ubq-2, frg-1, ZK1010.2, zfp-3, rpl-32, Y61B8B.3, cep-1, ythc-2, rab-5,
nmat-2, zyg-1, sam-4, ddl-1, F59E12.17, vps-51, lin-35, Y57G11C.1130, apd-3, emb-5, acy-1, smc-6, pcs-1, clec-223, mtm-3, sqv-8, gpd-1, ZK1307.9, T26G10.1, spin-4, rsp-3, C34C12.8, Y23H5B.3, R148.4, jtr-1,
cox-6A, Y77E11A.7, coa-5, car-1, K10B3.5, pld-1, mom-2, smg-8, znf-598, chaf-2, Y71G12B.30, F59A3.2, ahcy-1, clc-23, rfp-1, R05D3.8, F07C6.4, nmy-2, daf-18, garr-1, tig-2, znfx-1, F40A3.3, madf-1, dao-5,
Y41E3.1, wrt-5, pcn-1, R74.8, rbm-5, mrpl-23, fars-1, T08B2.15, rde-4, cox-14, Y70G10A.4, hecw-1, asp-19, elmd-1, rsy-1, Y53H1A.2, tac-1, smg-9, epg-6, Y54E2A.4, Y56A3A.22, syp-4, H27M09.5, sna-2, T13F2.6,
memb-2, egg-4, T21E3.2, T20F5.7, hmp-1, spat-2, mecr-2, maa-1, C18D11.3, Y73B6BL.289, rab-1, C39F7.5, rpl-17, prp-18, mccc-1, aps-3, Y48G8AL.7, M70.5, swsn-2.2, hop-1, sun-1, madf-6, C54G6.8, ulp-5, Y1A5A.1,
C36E8.6, rsr-2, pqn-87, cpt-2, C08F8.9, praf-3, nap-1, Y54E2A.8, aps-2, rpl-27, chkr-2, T08D2.6, C53H9.3, C53H9.2, nol-56, ears-2, uncp-18, slfl-4, puf-9, atat-2, nipa-1, him-5, H05C05.2, pash-1, spk-1,
rheb-1, ect-2, B0464.9, cox-4, eef-2, clsp-1, ppfr-2, D2092.10, usp-50, Y59A8A.8, pgap-1, ima-1, dvc-1, smc-3, nduf-2.2, gly-9, inf-1, flap-1, sucl-1, ubxn-3, fbxc-45, mcm-6, R10E11.9, tos-1, fbxa-90

Factor: mre-11 (Double-strand break repair protein mre-11)
